Organism: Mus musculus
Source: MSigDB 2026.2.Mm, Mammalian Phenotype Ontology

Members (5):
Brd1, Cdk5rap3, Dph1, Foxm1, Onecut1

Set: MP_ABNORMAL_HEPATOBLAST_MORPHOLOGY
any structural anomaly of the bi-potent cell that retains the ability to divide and proliferate throughout life to provide progenitor cells that can differentiate into hepatocytes and cholangiocytes
Exact source: MP:0012240
